Set: Age first had sexual intercourse 2139 raw
Species: Homo sapiens
Database: Enrichr library UK Biobank GWAS v1
Set type: genes mapped to variants associated with a trait
Resource: https://www.ukbiobank.ac.uk/tag/gwas/

Genes (141):
ABCG8 AFF3 ARHGAP15 ARPP21 BARHL2 BCL11A BLK BLNK BSN C3orf38 C4B CACNA1D CACNA2D2 CADM2 CAMKMT CDH9 CELF2 CENPC CLSTN2 CNGB3 CNTN3 CPEB1 CPNE4 CPNE7 CPQ
CREB3L1 CTDP1 DCC DGKZ DIAPH3 EHBP1 ELAVL2 EMB ERBB3 ERBB4 ESR1 EXOC4 EYS FAM241A FANCL FEZF1 FOXP2 FURIN FZD7 GPR173 GRIA4 H4C8 HCN1 HIP1 HLA-C
HMGN4 HS6ST3 IFT57 IGSF1 IGSF11 IP6K2 IST1 KCNG2 KCNK3 KIRREL3 KLHL29 LHFPL3 LINC01550 LNX2 LRFN5 LRP1B LRPPRC LRRC27 LRRN1 LSAMP MAD1L1 MAML3 MCHR2 MDH1 MEF2C
MFHAS1 MIR646HG MKRN1 MSRA NCAM1 NDUFAF2 NEGR1 NEUROD6 NFASC NKAIN2 NOL4L NR4A2 NRSN1 NSUN3 PDE4B PDE4D PDZRN4 PIK3C3 PINX1 PKN2 PMFBP1 QKI RAB19 RAB40C RANBP17
RBFOX1 RNF126 RPL10L SALL1 SDK1 SEMA6D SGCD SIKE1 SNTG1 SNX29 SORCS3 SOX5 SP4 SPATS2L ST3GAL3 STK32C TCF4 TCP11 TEAD1 TENM2 TENM4 TFAP2B TMEM132E-DT TMEM182 TMEM38B
TMTC2 TNKS TNRC6A TRAF3 TTC27 TYW3 UNCX UQCRFS1 VRK2 XDH XKR6 ZFPM2 ZNF394 ZNF507 ZNF608 ZNF652
